# MYST type domain containing lysine acetyltransferases (KAT)

Organism: Homo sapiens
Source: HGNC gene groups

There are five MYST histone acetyltransferases in mammals. They are defined by their MYST histone acetyltransferase catalytic domain. This domain contains an acetyl-coenzyme A binding domain and an unusual C2HC-type zinc finger. References: PMID:21132344, PMID:19722182.

Members (5):
- KAT5 (lysine acetyltransferase 5)
- KAT6A (lysine acetyltransferase 6A)
- KAT6B (lysine acetyltransferase 6B)
- KAT7 (lysine acetyltransferase 7)
- KAT8 (lysine acetyltransferase 8)

Identifier: HGNC group 1584
Parent terms: subgroup of Lysine acetyltransferases (KAT)
